# Transient predisposition to invasive pyogenic bacterial infection

Organism: Homo sapiens
Source: Orphanet rare diseases and associated genes

Interleukin-1 receptor-associated kinase-4 (IRAK-4) deficiency is an immunodeficiency associated with increased susceptibility to invasive infections caused by pyogenic bacteria.

Associated genes (2):
- IRAK4 (interleukin 1 receptor associated kinase 4): disease-causing germline mutation(s)
- MYD88 (MYD88 innate immune signal transduction adaptor): disease-causing germline mutation(s), PMID:31301515

Identifier: ORPHA:70592
Parent terms: is a Genetic susceptibility to infections due to particular pathogens
